Organism: Gallus gallus
Source: Gene Ontology annotations
Aspect: biological process
Evidence codes: IEA electronic annotation

Genes annotated directly (1):
- KCNK10 (potassium two pore domain channel subfamily K member 10): involved in, IEA

GO term: cellular response to arachidonate
Any process that results in a change in state or activity of a cell (in terms of movement, secretion, enzyme production, gene expression, etc.) as a result of an arachidonic acid stimulus.
Identifier: GO:1904551
Synonyms: cellular response to arachidonic acid
Parent terms: is a cellular response to fatty acid; is a response to arachidonate
